# CDK18 (cyclin dependent kinase 18)

Organism: Homo sapiens
Source: KEA3, prePPI library
Content: binding partners predicted by PrePPI

Interacting proteins (311):
ABL1, ABL2, ACVR1, ACVR1C, ACVR2B, ACVRL1, AKT1, AKT2, AKT3, ALK, AMHR2, ANKK1, ANKRD24, ANKS4B, APP, ARAF, AURKA, AURKC, AXIN1, BAG6, BLK, BMPR1B, BMPR2, BMX, BRAF,
BRSK2, CABLES2, CAMK1, CAMK2A, CAMK2B, CAMK2D, CAMK2G, CAMKK1, CAMKK2, CASK, CCDC102B, CCDC85B, CCNB1, CCNC, CCND1, CCND2, CCND3, CCNDBP1, CCNE1, CCNK, CCNL2, CCNT1, CCNY, CCNYL1, CDC37,
CDC42BPG, CDK1, CDK11B, CDK13, CDK14, CDK15, CDK16, CDK2, CDK5, CDK5R1, CDK5R2, CDK6, CDK7, CDK9, CDKN2A, CHEK1, CHUK, CIT, CLK2, CLK3, CLK4, CNPPD1, CSK, CSNK1A1, CSNK1E,
CSNK1G2, CSNK2A1, CSNK2A2, CSNK2A3, CTSB, DAPK1, DAPK2, DAPK3, DDR1, DNLZ, DUSP7, DYRK1A, DYRK1B, EEF2, EGFR, EIF2AK2, EIF3I, EP300, EPHA10, EPHA2, EPHA3, EPHA8, EPHB2, ERBB2, ERBB3,
ERN2, FAAP100, FES, FGFR1, FGFR2, FGFR3, FGFR4, FGR, FKBP5, FRK, FUBP3, FXR1, FYN, GNB4, GOLGA2, GRB2, GRK1, GRK2, GRK5, GRK6, GSK3A, GSK3B, HSP90AA1, HSP90AB1, HSPA4,
IGF1R, ILK, INSR, IRAK1, IRS4, ITK, JAK2, JAK3, KALRN, KIFC3, KIT, KRT31, KRT40, KSR1, KSR2, LARP4B, LATS1, LATS2, LIMK1, LIMK2, LMTK1, LTK, LYN, LZTS2, MADD,
MAGED2, MAP2K4, MAP2K7, MAP3K10, MAP3K11, MAP3K12, MAP3K13, MAP3K14, MAP3K20, MAP3K21, MAP3K3, MAP3K4, MAP3K5, MAP3K6, MAP3K7, MAP3K8, MAP3K9, MAP4K1, MAP4K3, MAP4K5, MAPK1, MAPK10, MAPK11, MAPK12, MAPK13,
MAPK14, MAPK15, MAPK3, MAPK4, MAPK6, MAPK8, MAPK8IP3, MAPK9, MAPKAPK2, MAPKAPK3, MAPKAPK5, MARK2, MARK3, MARK4, MAST1, MAST2, MAST3, MASTL, MATK, MINK1, MIPOL1, MTA2, MTR, MTUS2, MYO3A,
NEK8, NEK9, NLK, NSRP1, NTRK1, NUAK2, OXSR1, P3H1, PAK1, PAK2, PAK3, PAK4, PAK6, PDGFRA, PDPK1, PHKG1, PHKG2, PIK3R3, PKM, PKMYT1, PKN1, PKN3, PLEKHA7, PLK1, PLK2,
PLK3, PLS3, PNCK, PNMA1, PPP1R16A, PPP2CB, PPP5C, PRKAA1, PRKACA, PRKACB, PRKACG, PRKAR1B, PRKCA, PRKCB, PRKCD, PRKCE, PRKCG, PRKCH, PRKCI, PRKCQ, PRKCZ, PRKD1, PRKD2, PRP4K, PTK2B,
PTK6, PTK7, RAF1, RBM4, RET, RIPK1, ROR1, RPL37A, RPS6KA1, RPS6KA2, RPS6KA3, RPS6KA4, RPS6KA5, RPS6KA6, RPS6KC1, SBK2, SEC23A, SFN, SFXN2, SGK1, SGK2, SGK3, SIK1, SIK3, SLK,
SRC, SRPK1, SRPK2, STAT1, STK11, STK24, STK25, STK32C, STUB1, TAOK1, TAOK2, TAOK3, TBCK, TEC, TGFBR1, TLK1, TNK2, TNNI3K, TRAF2, TRIB1, TRIB3, TRIM27, TRIM54, TRPS1, TSGA10,
TTBK1, TTC29, UBL4A, VRK3, WNK2, YWHAB, YWHAE, YWHAG, YWHAH, YWHAQ, YWHAZ
